# D-tyrosyl-tRNA(Tyr) deacylase activity

Organism: Sus scrofa
Source: Gene Ontology annotations
Aspect: molecular function
Evidence codes: IBA biological aspect of ancestor; IEA electronic annotation

Catalysis of the reaction: D-tyrosyl-tRNATyr + H2O = D-tyrosine + tRNATyr. Removal of a D-tyrosine from a charged tRNA(Tyr).

Genes annotated directly (2):
- DTD1 (D-aminoacyl-tRNA deacylase 1): enables, IBA
- DTD2 (D-aminoacyl-tRNA deacylase 2): enables, IBA; IEA

Identifier: GO:0051500
Parent terms: is a D-aminoacyl-tRNA deacylase activity
